# 18855877-Table1

Organism: Homo sapiens
Source: Harmonizome dataset GeneSigDB Published Gene Signatures
Set type: PubMedID
Association: gene-PubMedID associations by PubMedID of publication reporting gene signature
Measurement: association by data aggregation

Genes (21):
- MMP16 (matrix metallopeptidase 16)
- ACKR4 (atypical chemokine receptor 4)
- CHAD (chondroadherin)
- CDH10 (cadherin 10)
- DKK1 (dickkopf Wnt signaling pathway inhibitor 1)
- CORIN (corin, serine peptidase)
- MAN1A1 (mannosidase alpha class 1A member 1)
- HAPLN1 (hyaluronan and proteoglycan link protein 1)
- KCNJ16 (potassium inwardly rectifying channel subfamily J member 16)
- OXR1 (oxidation resistance 1)
- EDIL3 (EGF like and discoidin domains 3)
- PDZRN4 (PDZ domain containing ring finger 4)
- NMB (neuromedin B)
- HTR4 (5-hydroxytryptamine receptor 4)
- LCN1 (lipocalin 1)
- GULP1 (GULP PTB domain containing engulfment adaptor 1)
- TYRP1 (tyrosinase related protein 1)
- P2RY14 (purinergic receptor P2Y14)
- BCAT1 (branched chain amino acid transaminase 1)
- GRIA3 (glutamate ionotropic receptor AMPA type subunit 3)
- PDE3B (phosphodiesterase 3B)

Study: PMID:18855877
Link: http://genesigdb.org/genesigdb/signaturedetail.jsp?signatureId=18855877-Table1
